# ARPIN

Organism: Homo sapiens
Source: miEAA, miRTarBase mature

microRNAs (25):
hsa-miR-1247-3p, hsa-miR-1292-3p, hsa-miR-1827, hsa-miR-1910-3p, hsa-miR-194-3p, hsa-miR-19a-3p, hsa-miR-19b-3p, hsa-miR-2467-3p, hsa-miR-3612, hsa-miR-377-5p, hsa-miR-4257, hsa-miR-4453, hsa-miR-4537, hsa-miR-4538, hsa-miR-455-3p, hsa-miR-4640-5p, hsa-miR-4726-5p, hsa-miR-5186, hsa-miR-6086, hsa-miR-6499-3p, hsa-miR-650, hsa-miR-6508-3p, hsa-miR-6511a-5p, hsa-miR-6516-5p, hsa-miR-6807-5p
